Disease: retinitis pigmentosa 78
Species: Xenopus tropicalis
Database: Alliance of Genome Resources disease annotations
Description: A retinitis pigmentosa characterized by central visual disturbance, visual field defects, and nyctalopia that has material basis in homozygous or compound heterozygous mutation in the ARHGEF18 gene on chromosome 19p13.
Identifier: DOID:0061113
Synonyms: RP78
Parent terms: is a autosomal recessive disease; is a retinitis pigmentosa
Evidence codes: IEA electronic annotation

Associated genes (1):
- arhgef18 (Rho/Rac guanine nucleotide exchange factor 18): implicated via orthology, IEA based on ARHGEF18 (Hsa)
